intracranial sinus thrombosis
Homo sapiens, Alliance of Genome Resources disease annotations

Formation or presence of a blood clot (THROMBUS) in the CRANIAL SINUSES, large endothelium-lined venous channels situated within the SKULL. Intracranial sinuses, also called cranial venous sinuses, include the superior sagittal, cavernous, lateral, petrous sinuses, and many others. Cranial sinus thrombosis can lead to severe HEADACHE; SEIZURE; and other neurological defects.

Identifier: DOID:3572
Synonyms: cerebral sinovenous thrombosis; Cranial Sinus Thromboses; Cranial Sinus Thrombosis; Cranial Venous Sinus Thrombosis; CSVT; Intracranial Sinus Thrombophlebitis
Parent terms: is a intracranial thrombosis
Evidence codes: IAGP association of genotype and phenotype

Shown not to apply (1):
- GPX3 (glutathione peroxidase 3): not implicated, IAGP PMID:20946167
